# CUGCUUA

Organism: Mus musculus
Source: miEAA, miRBase Seed family mature

microRNAs (1):
mmu-miR-3105-3p
